t119
Homo sapiens, Harmonizome dataset GeneRIF Biological Term Annotations

Set type: biological term
Association: gene-biological term associations from literature-supported statements describing functions of genes
Measurement: association by literature curation

Genes (8):
ANKS1B, BCL2, BCL2L1, BECN1, CDK1, DAPK1, NOTCH2, ROR1
